Organism: Homo sapiens
Source: miEAA, GO Annotations indirect mature

microRNAs (18):
- hsa-miR-1281
- hsa-miR-1304-3p
- hsa-miR-1307-3p
- hsa-miR-193b-3p
- hsa-miR-222-3p
- hsa-miR-30a-5p
- hsa-miR-365a-3p
- hsa-miR-4284
- hsa-miR-4485-5p
- hsa-miR-4638-5p
- hsa-miR-4772-3p
- hsa-miR-484
- hsa-miR-5193
- hsa-miR-6070
- hsa-miR-6741-3p
- hsa-miR-6791-3p
- hsa-miR-6829-3p
- hsa-miR-6890-3p

microRNA set: nuclear polyadenylation-dependent CUT catabolic process (GO:0071039)
